4-hydroxy-3-methoxy-5-polyprenylbenzoate decarboxylase activity
Gallus gallus, Gene Ontology annotations

Catalysis of the reaction: a 4-hydroxy-3-methoxy-5-(all-trans-polyprenyl)benzoate + H+ = a 2-methoxy-6-(all-trans-polyprenyl)phenol + CO2.

Identifier: GO:0120539
Parent terms: is a carboxy-lyase activity
Aspect: molecular function
Evidence codes: IBA biological aspect of ancestor; IEA electronic annotation

Genes annotated directly (1):
- COQ4 (coenzyme Q4): enables, IEA; IBA
